L-428
Homo sapiens, Harmonizome dataset GDSC Cell Line Gene Expression Profiles

Set type: cell line
Association: gene-cell line associations by differential expression of gene across cell lines
Measurement: gene expression by microarray

High expression (372):
VCPIP1 DIAPH2-AS1 CCL1 EDDM3A SMG6 NDST4 IL5 ANO10 ZBTB24 IL5RA WDR45B ZNF267 DNAH7 MCM10 CLEC16A PHKA1 RNF125 FNBP1 DZIP3 LRPPRC PDK3 AGAP4 FSCN1 CYP19A1 HERC3
IRF5 SMARCA2 COL9A2 RALB HAAO WDR48 TMEM14A EPB41L2 CEP83 RACGAP1 SNX11 LRRN3 HILPDA SNX7 CCL17 EPHB1 ODF2 PASK GNG5 PRPF40A ANKZF1 RPP30 SLCO3A1 AQP2 ACTR1B
SOCS1 GSDMD HIPK1 MBD2 SPAG4 CCR4 CRLF2 VASH2 TNFAIP3 CDH8 NEK1 F8A1 TPI1 IL3RA ZNF451 REPS2 RFX3 DYNC2LI1 PIWIL2 PEX3 ARHGEF3 IL13 ENO3 HNRNPC PGK1
IRF1 DRC9 SLC13A4 STAT4 LRRFIP1 PTGER4 LRRC32 MAPKBP1 GCA MATN4 STAT3 JMJD6 HEBP2 RGS9 REL RBM15 BUB1 TUBA3C DHRS4 PAPOLG ARID5A CYP21A2 PTTG3P ALG13 NCKIPSD
TFEC RGS1 MYBPC2 HCG4B AICDA UQCRB NSD3 PPP3CC PPP2R5B RUFY2 RAP1A PMAIP1 ENO2 POT1 CHST7 PRLH TRIM21 PTPRT ZNF365 TRIM48 HIVEP3 NFIL3 MAGEB1 SLC9A7 CCL5
BATF3 IRAK1BP1 SFI1 ZNF654 GAPDH STX2 POMC PER1 ADAMDEC1 RNF11 IL1R2 HLA-DQB1 DPYS GPR63 CEP55 MKRN1 SNX4 EDDM3B DDX41 MTM1 TRPC5 ZBTB25 BCKDHB SAMM50 MAP4K2
PRR14 ALOX12B COL11A2 ORC2 YWHAQ SAMSN1 ST3GAL1 IFNG MFHAS1 HMHB1 RBMXL2 RAB6B PABPC3 SPATA1 UBB ZBTB43 DNAJB2 CHRM4 SLC25A21 VRK2 RPS9 TRA WWOX GNA12 CGGBP1
UPK1A CMTM6 ARHGAP26 KRAS CDK19 EED NAA80 SUMO4 CAMK1D MSN MAP3K14 CX3CL1 HOMER2 SERP1 ING2 RPL35 HLA-DPA1 EMX1 TNPO3 ARPC2 CTTNBP2NL CISH BNIP3L CYP2A6 SCN11A
RPL8 YEATS2 LTA STAT5A ILKAP ITGAX ZNF14 KLRF1 STK17B COX7A2 KCNMB4 ZXDB BNIP3 SF3B5 BAZ2A IL18R1 KIR2DL1 SPIN2A WSB1 INPP5E CFI H1-10 PCBP2 FGF20 CCNG1
RAB33B TNFSF14 SP140 RYBP ZC3H7A GINS2 CAPZA1 ROCK1 HBD GLRA3 RPS4X KCNH4 PIK3C2G SOS1 MFN2 BCAS1 MAL KCND1 RINT1 TAGLN2 EMD DCTN2 DENND4A DBI GPR50
CCR7 LDHB PFKL PHIP TTLL3 METTL17 ZNF292 DCLRE1B ARL5A EPS15 TNFRSF8 OPRPN ASB8 ATP5MC2 UIMC1 SND1 CCDC28A JRK OR2C1 SNRNP27 SEL1L ZFX ADAM22 ST7 TBC1D17
IL21R NCOA1 PABPC1 JUN PDE6B FOXJ1 HLA-DQA1 RBM28 C8A SENP6 NCK2 PLG SBNO2 FSCN3 PHKG2 AVPR1A TRIM10 TIGD6 PIK3CG ATP8A1 CTDNEP1 CHRNA6 RGS2 GLP1R FMO6P
DOCK10 CASQ1 RRAD SMG1 LCE2B MIP NCALD PRR7 RAB1A RNF113A FLT3LG USP2 LETMD1 RAN PFKP UBE2Z ACTB RPS15 KRT38 HTR7 ZC3HAV1 AOC3 EIF4A2 BTG1 MSC
PLA2G4A EGLN1 MICAL1 CD83 RAD21 TRAF1 NOD2 TNIP3 DPH5 HLA-DRB1 PTMA CD1B H3C12 UBR5 CPOX DARS1 TGM5 GALR3 ADGRE1 NACC1 KCNMB3 MAP4K1 P4HA2 OFD1 AQP6
MYL10 CTAGE1 RNF126P1 DENND3 CIITA DAPP1 AGPAT3 HAND1 NCOR1 CD2 DELE1 KDM5C MYH2 ZMYM3 PDE1B FMO1 SYTL2 PRX EBI3 NEIL3 CLSPN MANEA

Low expression (150):
ARHGAP12, PTPN11, CORO1C, ZMYM4, SLC25A15, CPT1A, ARL4A, KLHL21, ZNF22, ZNF226, MARCKSL1, CDK5RAP1, CHMP3, ARFIP1, ALG5, SURF2, ATP6V1G1, SLC31A2, FAM32A, PEX19, SLC35D2, CLCN3, CDC16, KAZALD1, TTC4,
BAZ2B, SEC62, LHFPL2, KCNJ14, QDPR, GMPPB, MICU2, ACAP2, DCUN1D1, CKAP4, DYNLRB1, PPOX, BBS1, STARD5, AP3M2, SLC20A2, BID, CLCN5, ROGDI, TCF12, CPM, CDR2, POR, PTS, KMT5B,
KDM5B, FOSL1, DIP2C, CTDSPL, SPIDR, SEC14L2, CORO1B, CUL5, PITRM1, ABCA1, SPTBN1, POMP, URGCP, SLC35H1, TBC1D19, RCN2, HLCS, PRDX1, ZFAND6, PSKH1, ZFP30, FEM1B, TMEM144, LTBR, DSTYK,
ATP13A2, SEPTIN9, ETV4, ARMC9, FEZ2, ABCA2, THAP10, LRRC59, PSMA7, ACVR1B, ITPKC, DET1, STX18, WLS, TAGLN, ABL1, TRAPPC3, CHEK2, ZNF20, ZMYND8, MACF1, ACOX1, POLR3B, ZNF586, GNG12,
LIG3, TMEM131L, EPHA4, PEF1, ANKRD11, MXRA8, INPP5A, RPP40, ZNF83, ZKSCAN8, TXNRD1, UBE4A, ERBIN, PCID2, SCAMP1, RNF146, TPST2, MID1IP1, ATP13A3, CPA4, PRSS23, IRS2, EIF2B3, HSP90B1, GART,
KDM1A, ZNF302, RASGRP2, ID3, ZNF236, SPCS2, TSC1, DDX10, RFK, HIP1, TPBG, PARD3, TOM1L1, TRIAP1, STK38, KCNS3, GEMIN6, NR1H3, EFNB2, TMED10, SH3YL1, CRY1, LPL, SCNN1A, ZNF552
